myelocele
Mus musculus, Mouse Genome Informatics, Mammalian Phenotype annotations of single-gene genotypes

hernial protrusion of the spinal cord through an opening or defect in the vertebral column

Identifier: MP:0012548
Synonyms: myelocoele
Parent terms: is a open neural tube

Genes whose perturbation gives this phenotype (2):
- Brd2 (bromodomain containing 2): Brd2<em1(IMPC)Wtsi>/Brd2<em1(IMPC)Wtsi>
- Chtop (chromatin target of PRMT1): Chtop<tm1a(EUCOMM)Wtsi>/Chtop<tm1a(EUCOMM)Wtsi>
